# Obesity

Organism: Homo sapiens
Source: Comparative Toxicogenomics Database

Marker or mechanism genes (185):
- MMUT: PMID 20882379
- FTO: PMID 17496892, 19079260, 19079261, 19151714, 19918250
- F2: PMID 22841818
- FTL: PMID 20882379
- CYP2E1: PMID 23954404
- PPARG: PMID 11089532, 28242765
- FOS (Fos proto-oncogene, AP-1 transcription factor subunit): PMID 27071101
- ZFR2: PMID 29273807
- NR1I3: PMID 20869355
- ADH1B: PMID 20882379
- GNPDA2: PMID 19079261
- ACSL1: PMID 20882379
- CES1: PMID 20975297
- AQP7: PMID 16325777
- GFPT1: PMID 20882379
- CRP (C-reactive protein): PMID 24042701
- TF: PMID 20882379
- A: PMID 1473152, 25447408, 25448685, 32937126, 8146154
- DPYD (dihydropyrimidine dehydrogenase): PMID 20882379
- FAAH (fatty acid amide hydrolase): PMID 19103437, 20716455
- CEBPA (CCAAT enhancer binding protein alpha): PMID 28242765
- CASP1: PMID 22325453
- MIR34A: PMID 23834033
- SLC22A2: PMID 27401566
- CTF1: PMID 21803294
- GHRL: OMIM 601665
- MMP9: PMID 21156398
- ENTPD6: PMID 29273807
- PCSK1: PMID 18604207
- ADRB1: PMID 12032746
- NTRK2: PMID 15494731
- PEX11A (peroxisomal biogenesis factor 11 alpha): PMID 30585412
- IGF2: PMID 11528401
- NR0B2: OMIM 601665
- NAMPT: PMID 23834033
- PMCH (pro-melanin concentrating hormone): PMID 12355323
- SUCLG2: PMID 20882379
- LDLR: PMID 25554529
- RAPGEF3: PMID 29273807
- ETFDH (electron transfer flavoprotein dehydrogenase): PMID 20882379
- PRKAR2B: PMID 20975297
- UQCRC2: PMID 20882379
- ADIPOQ: PMID 10092513, 14617771
- INS: PMID 11528401, 2777199, 29035695, 8923850
- HTR2C: PMID 17702092, 19142110
- VLDLR: PMID 20975297
- FGGY: PMID 29220483
- SDC3: OMIM 601665
- HMOX1: PMID 18334666, 18375438, 19171794
- RAI1: PMID 15459175, 19116176
- IL6: PMID 20141834, 24042701
- ADCY3: PMID 29311635
- SLC22A3: PMID 27401566
- SUCLA2 (succinate-CoA ligase ADP-forming subunit beta): PMID 20882379
- CIDEA: PMID 20975297
- PPARA: PMID 11089532, 30738174
- IGFBP2: PMID 22537059
- SAT1 (spermidine/spermine N1-acetyltransferase 1): PMID 20882379
- SLC16A7: PMID 20882379
- MIR130B: PMID 28242765
- MC4R (melanocortin 4 receptor): PMID 17143585, 18454148, 19079260, 19079261, 19151714
- ITGAM: PMID 29035695
- CA3: PMID 20882379
- APOE: PMID 20975297
- HMGB2: PMID 20882379
- PTGS2 (prostaglandin-endoperoxide synthase 2): PMID 21156398
- MIR21: PMID 23954404
- LEP: PMID 17517446, 18515891, 19913045, 20122948, 24042701
- SOD2: PMID 16317704, 23956348, 30738174
- CARTPT: OMIM 601665
- ACACB: PMID 20882379
- POMC: PMID 16289378, 19153526
- UCP3: OMIM 601665
- ICAM1: PMID 11782876
- HADH: PMID 20882379
- LPL: PMID 18344982
- ZNF169: PMID 29273807
- ACADM: PMID 20882379
- EFNB1: PMID 24098442
- GLUL: PMID 20882379
- LEPR: PMID 17065336, 17229951, 19913045, 20567778, 22276206
- HSPA5: PMID 26655953
- NR1I2: PMID 20869355
- NPY1R: PMID 20975297
- WNT3A: PMID 28242765
- SREBF1: PMID 10900012
- CCL2: PMID 29035695
- TBC1D1: PMID 16893906, 18325908, 18931681
- LBP: PMID 23349936
- FASN: PMID 20882379
- LACTB: PMID 18344982
- CD40: PMID 29035695
- ACLY: PMID 20882379
- HTR2A: PMID 17097612
- PYY: PMID 16368708
- PPM1L: PMID 18344982
- PRKAR1A: PMID 29367455
- SLC22A1: PMID 20956498
- AHR: PMID 27020609, 30813227, 31306034
- ALDH6A1: PMID 20882379
- CTSS: PMID 21156398
- CYCS: PMID 16317704
- HCRT: PMID 27071101
- NEIL1: PMID 16446448, 21285402
- GPX1: PMID 15184668
- RAB21: PMID 29273807
- ENPP1: OMIM 601665
- ME1 (malic enzyme 1): PMID 19270708
- KCNMA1: PMID 27605626
- CNR1: PMID 18722357
- GNAS: PMID 17062894
- MTCH2 (mitochondrial carrier 2): PMID 19079261
- NPC1: PMID 19151714
- CD163 (CD163 molecule): PMID 29035695
- ADRB2: PMID 15687340
- NEGR1: PMID 19079261
- PARP1: PMID 20561897
- SIRT3: PMID 23956348
- HSD11B1: PMID 17628001, 21786805
- ACP5: PMID 20882379
- COX7C: PMID 20882379
- PACS1: PMID 23563609
- DDIT3: PMID 26655953
- TRPV1 (transient receptor potential cation channel subfamily V member 1): PMID 17347480
- AGRP: OMIM 601665
- ADRB3 (adrenoceptor beta 3): OMIM 601665
- CES1G: PMID 24597639
- TNFRSF1B: PMID 11782876
- ZFHX3: PMID 29273807
- GH1: PMID 8923850
- ECHS1: PMID 20882379
- NHLH2: PMID 20808804
- HK2: PMID 20882379
- OGG1: PMID 29709520
- BCHE: PMID 18452903, 23000450, 23073171, 27163854
- EP300: PMID 26441656
- CYP26B1: PMID 20882379
- AFF4: PMID 25730767
- GAS7: PMID 19270708
- AKR1C3: PMID 20882379
- SERPINE1: PMID 23819014
- GPR17 (G protein-coupled receptor 17): PMID 34144038
- HOXB5: PMID 22484627
- UCP2: PMID 11381268
- KCTD15: PMID 19079261
- GPX3: PMID 11328671, 19270708
- CD68: PMID 29035695
- PRKCH: PMID 23563609
- MIR130A (microRNA 130a): PMID 28242765
- RMST: PMID 23563609
- SH2B1: PMID 19079261
- ALDH1L1: PMID 20882379
- TFRC: PMID 17062801, 20882379
- AKT1: PMID 23954404
- CS: PMID 20882379
- ATPAF1: PMID 20882379
- PCK1: PMID 20882379
- GNB3: PMID 15961981, 16141801
- SCD: PMID 20882379
- MRC1: PMID 29035695
- PFKFB3: PMID 20882379
- PLIN1: PMID 15001633
- ESR1: PMID 20667977
- NPY5R: PMID 10849579
- CPB2 (carboxypeptidase B2): PMID 16959692
- INPP5E: PMID 19668215
- MIR184: PMID 23954404
- CPE: PMID 15358678, 23434795
- FOXO3: PMID 23954404
- AKAP1: PMID 20975297
- CYB5A: PMID 20882379
- NQO1: PMID 17405841
- APCDD1: PMID 28242765
- TNF: PMID 11328671, 20141834, 29035695, 9502777
- DCXR: PMID 20882379
- SOD1 (superoxide dismutase 1): PMID 24042701
- KITLG: PMID 23954404
- PTPN1: PMID 10744717, 20075852
- IRS1: PMID 23954404
- FCGR3B: PMID 29035695
- IDO1: PMID 27020609
- ZBTB7B: PMID 29273807
- TMEM18: PMID 19079261
- PPARGC1B: PMID 30738174
- ACHE: PMID 29273807

Therapeutic target genes (14):
- ADIPOQ (adiponectin, C1Q and collagen domain containing): PMID 10092513, 14617771
- ANGPTL4 (angiopoietin like 4): PMID 28842503
- BCHE (butyrylcholinesterase): PMID 18452903, 23000450, 23073171, 27163854
- CYP1B1 (cytochrome P450 family 1 subfamily B member 1): PMID 27036855
- FGF21 (fibroblast growth factor 21): PMID 24184811, 26797127
- GCG (glucagon): PMID 20065960
- IL7 (interleukin 7): PMID 20376352
- LEP (leptin): PMID 17517446, 18515891, 19913045, 20122948, 24042701
- PPARD (peroxisome proliferator activated receptor delta): PMID 16168052, 20176998
- SIRT1 (sirtuin 1): PMID 24184811
- STS (steroid sulfatase): PMID 24497646
- UCP1 (uncoupling protein 1): PMID 15592485
- VGF (VGF nerve growth factor inducible): PMID 12177191
- ZC3H10 (zinc finger CCCH-type containing 10): PMID 31775033

Identifier: MESH:D009765
